PMC7924267-media-9.xlsx-Smooth Muscle Cell Up-Feature
Homo sapiens, Enrichr library Rummagene signatures

Study: PMC7924267
Set type: gene sets mined from supplementary tables of open-access papers
Resource: https://rummagene.com/

Labelled up (1835):
TOB1, BRINP3, MAP7D3, CDC37L1, LIMD2, NRG2, CREB3L2, ADH5, SDK1, FBN1, TMEM256, ADAMTSL1, FHL1, RBFOX2, IDS, PNMA1, KCNK3, MT1X, SIM2, CFAP298, ADSS1, PPFIA4, RPLP2, NAB1, TTC28,
AIF1L, PALM2AKAP2, MRPS28, NCKIPSD, GBE1, ADRA1B, MCRIP1, EIF5A, DYNC1I1, SHISA7, BCAS3, TNS2, ITGA8, SESN3, NT5DC2, MRPL28, NAP1L5, ADCY6, GBP2, EIF6, DPY19L2, ACTG2, ROCK1, SMARCD3, TMEM38B,
ATF3, ZNF703, NFATC4, NDRG2, HOXB8, GPR161, RWDD3, PARVA, NGRN, FBXL3, CLASP2, EPM2A, TMEM131L, HOXA6, CAMK2N2, ADAMTS12, IFT80, AKAP12, SEMA6D, VAT1L, MAP4K3, H2AZ1, CHCHD10, GNAL, FKBP7,
CDH2, TRPC1, ITGAV, CPXM2, SYPL2, XYLT1, ADARB1, NXPH3, CIB4, GRIN2C, LRIG1, GFRA1, SAMD4A, PREX2, LIN7A, ROMO1, MXRA7, CCDC6, COX7A2P2, BCL2, JADE1, ZNF878, NEDD8, MICOS10, EDNRB,
TLCD5, LRCH2, PDLIM5, DEPP1, UNC119, CNTF, FKBP4, FXYD1, SUN2, PELO, VAMP2, RPL10A, PDK2, APBB2, NPB, WTIP, MASP1, SYNPO2, AOPEP, SPATC1L, ITIH3, WDR17, SEPTIN7, CSRP1, TBXA2R,
DCTN3, ENOX1, GNB3, ATP2A2, NOTCH3, HSDL2, ADAMTS10, P3H3, NAP1L2, AMPH, SERPING1, TCEAL3, DGCR6, UNC5C, PHLDB2, NPTXR, RPS27, DACT3, PDK4, MTMR11, CHURC1-FNTB, SAMD5, SYT2, PHYHIPL, RNF17,
ERFE, PLPPR4, OSBPL5, CBX7, CCT8, ADRA2C, OLAH, PRKN, CD151, LAMC3, ZNF136, ARHGAP17, MFGE8, RPL22, DDX17, SLC6A7, ARPC1A, CDC14C, MYL12A, LRRTM3, CBL, ATP6V1G2, GPRC5C, NDUFS5, TCF7L2,
REEP2, B4GALNT1, INPP5A, MOB3C, RPL34, MRAP2, PBX1, PJA2, ACTA1, A2M, GPR63, ESAM, EXT1, GRIA3, SELENOW, SLC25A12, HIRIP3, MTMR7, CBFA2T3, WNK2, P2RY14, IFI27L2, CRYAB, GJA4, THAP11,
NDUFB10, PURG, FOXE3, NGFR, ZBTB20, RAF1, ASAP2, PPFIA2, PRKAB2, GSTP1, STX16, DES, UNC45B, PARM1, AGT, MMP11, MAP3K5, SERPINH1, FLNC, PMEPA1, RASAL2, SLCO5A1, RRAGA, OSBPL1A, COL4A5,
ANGPTL1, POGLUT3, DGCR6L, HDAC5, SRL, SUSD5, TMOD1, RFTN2, ADAM33, EHBP1L1, RGN, NTN4, ZBTB38, NDFIP1, CRY1, MAGEB4, LRIG3, PLEKHH3, ARHGAP1, ADAMTS9, PELI2, ITGA5, FLNA, MAPRE2, ZCCHC18,
GAMT, SHF, MAGED2, SYNPO, ATP1B2, CEND1, ELOB, PCDHGA3, KLHDC1, ZBTB10, PRKAA2, MYL12B, SLC12A4, SLC25A5, RTL8A, MYO1C, PDLIM7, ADAMTS8, CASQ2, CPS1, CSMD1, UACA, DENND2B, EOGT, H1-2,
ADAT3, GDF7, ANKRD39, CHD5, GRIN2A, GRAMD2B, SPEG, LGI2, MYOCD, MAP3K20, AHDC1, MPP2, TGM2, RPL36A, AGTR1, FAM20C, CAB39L, ITIH5, PGAM1, KCNAB1, B3GALT5, MKX, HOXA10, LDHA, CORO1C,
ADCY3, IGFBP2, NES, OVCA2, FRMD4A, RNF24, EBF2, POLR2G, AVPR1A, PTEN, PDE1A, SNCG, COL5A3, UBR4, DMD, HACD1, TIMP4, OR2V1, PPP1R12A, WSCD2, BAIAP2L2, NOL4, HOXB3, ENTPD1, DMWD,
ATP8B1, ONECUT2, GNAZ, HTR2A, ARHGEF12, COL4A2, LMNA, PHLDA2, ZAR1L, PDZD11, SHISA4, FRMD7, ATP5MC3, NKAPL, STAMBPL1, TRMT112, ASAH2, TMCC2, ADGRB2, SLC26A4, KIF13A, H3-3A, MYLK, SPRY1, SORBS1,
INSR, PLSCR4, DCUN1D4, CDH19, TMSB15A, SLC25A4, ZNF362, KCNA5, SNRPN, TLN2, SCUBE1, NNMT, KBTBD12, TRPC6, PRRX1, SMIM12, PSRC1, ABCB10, SOX6, H3-5, LRRC4B, SESTD1, LARGE1, H2AJ, JUND,
IGF1R, MICAL3, CTTNBP2, LIMA1, APOLD1, OSBPL9, FGF1, KALRN, NRIP2, TNRC6C, SLC39A14, CNNM2, LMCD1, SCUBE3, VCL, PLPP7, POLR2I, SORBS3, COL9A1, EVA1B, GRIA2, COL6A1, STAC2, ADRA2B, MYH9,
DGKI, RPS5, ADSL, LAMA5, IGFBP6, PHLDA1, ADGRB3, ANXA6, WNK3, TXNDC16, LCMT2, LMOD3, ARHGEF9, TRIO, TUBB2A, FOXL1, ADH1C, PNISR, VPS72, FZD3, MYL6, MTHFD2, PRRT1, HAPLN2, SLIT2,
LDOC1, FNDC5, TBX2, LONRF1, SLC20A2, BCAR1, CRIP1, ALPK3, ITGB1, DPYSL5, TENT5B, RADIL, EDIL3, FBLN5, DOCK3, TWSG1, MIF, PKIG, GABBR1, RPS26, RPL15, MTUS2, RBPMS, SHC4, AP3S1,
OBSL1, ZFHX3, IQCJ-SCHIP1, MSRB3, CC2D2B, CD200, COL5A1, ESYT2, ADAM19, HRH2, TMEM200B, TCEAL8, UBC, PTBP2, HTR1B, ACOT11, ATL3, RPS3A, MAGEH1, GNG8, ASNS, CLU, AJM1, CKMT2, CHRD,
NUDT10, TNFSF12-TNFSF13, KDELR2, NLRP9, ECE1, RYR2, GRID1, LSM11, ALKBH5, CYP51A1, TPM1, CAMK2A, PDE4DIP, STUM, ATP5MF, ATP10A, PHLPP2, EEF1G, CAV1, EFS, SYNC, ATRAID, ANKRD37, ZBTB16, SSPN,
PARK7, ELL2, NENF, EVC, RPS13, KCNQ5, RRAS, IER5L, PLXNA4, PDE1B, FGF2, DLGAP4, RPL17, BAG3, ATP5PF, MRFAP1L1, RPL36, RND3, AKAP6, AFAP1, RPS15, MARVELD1, COX6A1, RPL9, MSC,
CAVIN1, ARHGAP10, RHOC, NUCKS1, DAB2IP, AK4, RNF112, IRAG1, NOX4, COL12A1, ACTC1, CDK15, PGM5, MMP16, ADH1A, NDE1, ACTG1, NCS1, PTN, KCNJ3, SLC51B, BCHE, FOS, CLEC11A, VASP,
RBM24, TMEM80, CACNA1H, TINAGL1, PCDHA10, TBX3, C1QTNF2, ANKRD33B, COX14, PROCR, CDH6, SRSF12, FRZB, MEI4, OR10G3, GPX8, FMC1-LUC7L2, COLEC11, AP2S1, KCNJ4, PDE3A, HIGD2A, ROBO1, CD81, SH3BGR,
PEAR1, LOXL1, ECHDC2, GJC1, AKR7A2, ANK2, PCDH7, ITGA11, EHD2, GRTP1, PIGT, KCNIP3, CPED1, FEZ1, COL1A2, LTBP1, ZBTB7C, UQCR10, NR2F2, ZYX, GPR173, PCDH11Y, PRIMA1, ACTB, BGN,
A4GALT, PPP2R3A, ANTXR1, HP1BP3, GULP1, SSTR2, ADAMTSL3, RASL11A, PGM2, DIXDC1, ALDH1B1, GAREM1, HIGD1B, CARMIL1, GPR20, AOC3, SNCAIP, PTMS, TAGLN, INHBA, LIX1L, CTSF, NPTN, ADGRA2, FLT3LG,
RORA, USH1G, TNS1, COMMD6, CST3, IL17B, SBSPON, MTHFD1L, PCDHGA11, KANK2, IGFBP5, ELN, ACKR3, MICOS13, COL14A1, FKBP10, SYDE1, KCNT2, FAT3, NID2, TUBB, MEDAG, LYRM9, NBEAL1, THAP1,
FHL3, ARVCF, PTCHD1, GARNL3, SLFNL1, HEY2, CAMK2N1, MCAM, RASD2, GUCY1A1, MRPS24, LGR4, ASXL3, RPS10, RPL35A, NDUFA6, COX7A1, SELENOK, EGR1, PADI3, ITGB3, RGS6, COX8A, FNTB, RTN4RL2,
NOVA1, GREB1L, DPYSL3, NCALD, FBXO31, CALM2, CKB, HIP1, CCDC158, BTF3, FAM162B, FAM181B, SPARC, EGR3, COL1A1, AKAP1, TMEM109, CACNA2D1, OSR1, FNDC1, DST, COX7B, IMMP2L, GSTM2, PODXL2,
ALDOA, PCSK1, MYOM1, TEAD3, BRSK2, PCYOX1, PTH1R, NTF3, PDK3, PRSS23, PLEKHG3, ARHGEF17, ALDH1L1, AUTS2, PALLD, TGFB1I1, NET1, TMEM35B, CLMN, KIFAP3, C1QTNF1, ZNF704, R3HCC1, ENAH, ATPAF1,
MAT2A, SLC44A2, PLEKHH2, SNPH, MYL9, RPS6KA6, HDDC2, RUSC2, GRP, DENND5B, TANC1, RPS18, BATF3, RCAN2, KLF12, SLC6A9, KCNMA1, FILIP1L, ANKS1B, CRIM1, PABPN1L, BAG2, CCDC85B, RABAC1, GRIK5,
DAPK3, TSPAN2, ID3, PLCE1, SOST, HMCN2, CDC14B, ZFYVE21, SRF, VIPR2, SPCS1, GBP1, CAMTA1, ADAMTS5, PYCR2, PTPRD, SNTA1, ERBB4, ESYT1, SLC16A9, FMC1, NID1, MRPL53, VASN, MYO1B,
FST, HOXB7, ITPR1, MPG, SVIL, ANO1, SIVA1, LAS1L, DGKB, HDAC9, YAP1, ZNF471, ZCCHC24, ENPP1, PGAM4, DBNDD2, SLC6A1, PABIR1, KIAA1614, CD99, GEM, RRS1, TPM2, CAMK2G, ZNF358,
GSTM3, PARD3, KCTD15, HIGD2B, PLXDC1, NDUFA1, UMOD, B3GALNT2, DGKG, FKBP11, EHD3, DBN1, PPP1CB, MOCS2, USP2, SCN4B, F10, TUBB6, NUDT4, LTBP4, GPC1, BACH2, COX4I2, NME1-NME2, CACNA1S,
ATP9A, SCARF2, THRB, WNT6, SMIM26, TMSB4X, EID2B, PRDM16, ROPN1, LEPROT, SKP1, RPE65, TENT5A, MFAP4, TMEM25, SNURF, SEMA3D, TNNT2, CACNB2, CALU, RAB23, RPL18A, ADAMTS1, ANGPT2, PDE4C,
MTMR2, SGSM1, MAP1LC3A, CALD1, MICU3, NUDT11, TCEAL1, SMARCA1, IFITM2, POLR2K, MINDY2, CABYR, AKR7L, ECRG4, ACTN2, KIAA1755, BACE2, YIF1A, MYADM, DUSP1, PKD2, PCOLCE, ARHGDIG, CLIC1, GAPDH,
NBEA, MTCL2, HSPA2, SERF2, EBF4, RPL36AL, STXBP4, KRTCAP2, RPL26, FRY, PDZRN4, ITGA3, DNAJB5, SPRN, MXI1, FOXC2, SLC9D1, REEP1, COPS9, CENPV, ERG, RTL8B, GPRASP1, SMIM29, ARHGAP42,
PTCH1, FAU, STK38L, WDR83OS, ZDHHC15, TCEAL5, MEF2B, SLC7A2, TIPE3, ANGPT1, IGSF9B, DGKH, MATN3, RPS7, SSB, C2CD2, NME4, PLCB1, FERMT2, BCAP29, LBH, ARL3, DPY19L2P1, CCDC136, PSIP1,
RIMS3, MAGI1, KCNB1, TBX4, KLHL21, NFIA, KCNT1, HILPDA, C1QTNF5, IFITM1, EEPD1, KCNJ8, ACHE, CCDC3, CHURC1, LDLRAD3, ARF5, TBX18, KLHL30, MPP7, DSTN, FAM32A, COLGALT2, RDH5, QRFP,
TCEAL7, UBA2, PCDHA5, ARL10, REM1, PKD1, FMO2, SEPTIN4, NECAB2, TSR3, LPP, WEE1, ACTN4, RPL7, LRRC32, NALCN, ECM1, CYB5R3, SGCD, DIP2C, NTRK3, PARD3B, DKK3, SMAD9, CRIP2,
UQCR11, NEO1, IGFBP4, PI15, SERPINI1, MYOZ2, PEX5L, RAD51D, ATP8B2, RALGAPA1, TMEM14EP, CCL26, ASIC2, SEC61G, PRSS35, PDE8B, SORT1, NDUFA11, UQCRQ, COL8A2, EVC2, UBR3, NRARP, TNFSF12, AHNAK,
ROPN1B, RAB15, PPP1R14A, RPL39L, ABCB6, AFAP1L2, CYSLTR2, CAMK1, CDK5, PLPP1, RPL26L1, RPS15A, HRC, CHST8, DACT1, RBPMS2, BMPR1B, LMOD1, OAZ2, ATP8A2, ATP1A2, ACTN1, LZTS2, XIRP1, NADK2,
MYO1D, ALDH1A2, PPDPF, RERGL, ASB2, PLN, COX6A2, GPC6, MKLN1, BARD1, COMMD8, MPPED2, DAAM2, TNFRSF11B, ILDR2, RHBDF1, PRPH, HMGB1, ATP5PO, ATP5MK, RCL1, CORO6, TSPYL5, LGR6, RPL19,
RPS12, ZNF511, PGR, RPL6, ZBED6, PLCL1, HABP4, PRUNE2, SGCA, EXOSC5, KIF5A, CTPS1, DUSP26, SETBP1, HRCT1, YBX3, PHF19, GADL1, RPL27, RAN, CHST3, ARTN, CNN3, CACNA1C, MAP2,
HTR4, RPS26P11, SBDS, FOXS1, LZTS1, RPL39, OR8D1, FN1, THSD7B, TNRC6A, MFAP3L, MGST3, THSD4, MEA1, BLOC1S6, SNAPC2, KCNE4, EEF1A1, MYO3A, BORCS8-MEF2B, YPEL2, NRGN, PLA2G5, WIPF3, PTGIS,
NEGR1, IL17D, PPP2R2B, MRFAP1, PDE5A, SEMA4C, UNC13C, IFI27, CDS2, RHOB, KLHL23, PEA15, MAMLD1, ERH, CBX6, MYOZ1, GUCY1A2, GAL, CCDC184, PDGFRB, NFIB, ADCY5, RNF150, THBS1, FAM163B,
HMCN1, CNTNAP1, NPAS3, GAS6, ALKAL1, RUSC1, CCDC107, RANBP3L, EMILIN1, HIF1A, THPO, HNRNPU, EDNRA, MYOM2, SLC6A16, CYP21A1P, DDX47, GAB1, EGFLAM, RPL38, RPS23, RPS27A, RTL3, RPLP0P6, CCR10,
PDE1C, EIF5AL1, MEIS1, HS6ST3, NPAS4, CHD4, PTK2, SRP14, TRH, PAK3, ATP6V1G3, MAGI2, MN1, ABI3BP, PNPLA1, SLC8A2, NCKAP1, GBP3, GPR21, LRRC8C, IFT81, MEIS3P2, PTGES3L, TMEM14B, GLP1R,
MICAL1, PHF21B, FXYD6P3, TIMP1, FBXL7, TUBA1A, SH3BGRL, BMERB1, CDHR3, RBFA, DCLK2, LGALSL, ABHD2, ITM2C, NAP1L3, TIMP2, EMD, SYT11, CDK18, ITGB5, ABRA, TPTEP2-CSNK1E, RTL8C, DAAM1, RNASEH2C,
DLG5, NUAK1, SLC6A8, FIGN, TP53I11, CSPG4, POPDC1, SV2A, HEYL, CAVIN3, HTRA1, FBXL2, RPLP1, TYRP1, CC2D2A, PDGFA, HSPB1, MINDY4, NTRK2, SPTB, ARHGEF25, MYH10, LURAP1L, CALM1, DTX3,
SMARCE1, MAP4, NACAD, CHCHD2, CRISPLD2, LGI4, SLC25A27, MEIS3, SPECC1, RBFOX3, TASP1, GHR, NR4A1, KRT32, AXL, SNX31, BEX3, MARK1, TLN1, ARF3, KLHL26, ZNF503, COL27A1, SYNJ2, INAFM1,
PTPRG, YWHAH, ZFAND5, PDZRN3, FSTL3, MAOB, TNC, SLCO1C1, RGS5, KCNMB1, FAM151A, RND2, SSBP3, VGLL3, ADAM20, MLF2, OXR1, COXFA4L2, BEAN1, ENDOD1, OCA2, ZCCHC12, STON1, CAP2, DNAJB4,
CLIP2, SH3RF3, STARD9, SULF1, ECM2, ABLIM2, DUSP19, MT2A, ATP5F1B, NGF, RYR3, NEURL1B, SMIM10L1, PRKD1, SGIP1, TCF21, TMEM14C, RPL32, RAB34, NAV2, SUN1, KANK1, ADRA1D, SOX13, FER,
WFDC1, WRNIP1, NTN1, FBLN7, TBX5, DIAPH2, RUNX1T1, PLA2R1, SLC29A1, METTL24, MICAL2, LDB3, KYAT1, ZNF483, TMEM14DP, MAGEB1, SORBS2, OPN4, SCMH1, ARHGEF7, HSPA4L, PPP1R12B, TBATA, COX5B, CRISPLD1,
ZNF532, RBMS3, BTC, BCAM, C1QTNF7, FBXO17, AK4P3, LGALS3BP, CHRDL2, BRSK1, TJP1, LDAF1, CMTM5, FBXO32, ENO2, PM20D2, GPR176, AKT3, ANAPC11, SLIT3, RASGEF1B, SLC25A1, ARID5A, SMTN, MAP1B,
ABCC9, PLOD2, EBF1, SEMA5B, AEBP1, TCF7L1, LTBP2, NALF1, BNC2, NEXN, BAHCC1, HIF3A, NME2, ILK, COL18A1, GLT8D2, TMEM47, ZFYVE9, MRPL40, ISG15, PLOD1, ZEB1, CITED4, EPHB6, HSPB6,
A1BG, DPY19L2P2, MICOS10-NBL1, FAM180A, HTR1D, RAMP1, ARHGAP6, LGALS1, COX7C, ATP5MC1, KLHL42, TTLL7, HCFC1R1, SLC16A7, TOMM7, GSG1L, APBB1, PRR16, RPL8, CDH13, NKD1, RNF122, VIM, INTS5, SMIM11,
LYNX1, SSBP2, RERG, MUSTN1, BCL6, ELOVL4, MRPS6, FILIP1, RPL21, PSMB6, DYNLL1, PYGM, ACAN, TICAM2, POLE3, PDLIM2, ZNF580, GINS2, ADAMTS4, POLD2, TSC22D1, NIBAN1, MOCS1, PDLIM3, BSCL2,
SLC40A1, MTUS1, RTN2, CHCHD2P9, TESC, UBL5, AMIGO2, FOXC1, POP7, PLEKHO1, TACC1, RAB9B, NPNT, HEPH, TAF5L, MRGPRF, C1S, IGFBP7, TENM4, LAMA4, DTNA, PCGF5, ISM1, EPHA3, SENP6,
LAMB2, RPL3, SYNM, TRAF5, PABPC5, CYTH3, CABP1, PGF, PCDHB14, MYH11, WEE2, PLP2, PBXIP1, CACNA2D3, RPS8, CPE, OR51E1, RGS4, MEIS3P1, SOD3, FRK, PRKG1, DLG2, COL7A1, AEBP2,
TUBA1B, KANTR, MFRP, ADH1B, MYO1E, ITGA10, DEFB124, CLDND2, PCP4L1, SPP2, PTGIR, NME1, EEF1A1P5, DNPH1, COX7A2, ANKH, NDUFB7, DYNLT3, PYURF, SYTL2, GABARAPL2, ACTA2, DYRK2, ATP5F1EP2, SLC2A4,
BRME1, RAB30, OTOGL, RASSF3, SLC8A1, IFITM3, OST4, RPL24, CRTC3, SDC2, ALKBH7, STMN4, JAM3, SACK1D, PFN2, FAT1, ATP5MJ, DUSP15, NDUFB2, SGCB, CSRP2, PPP1R3C, COL5A2, FHL2, MRPL49,
LAMC1, COL4A1, HOXB2, CA9, NDUFAF3, B4GAT1, ANKRD13B, AASS, NHS, GIPC3, WDR1, HES7, SCN3A, CAV2, GPRC6A, LHFPL6, ITGA1, PRELID2, CTDSPL, EGFL6, COL15A1, NDUFB11, PLAC9, FADS1, ITGA7,
MOB2, TMEM59L, SYNE1, PIWIL2, ATL2, LYNX1-SLURP2, ROR1, PRELP, ROCK2, MIPOL1, PPM1L, CNTLN, ECEL1, CSNK1E, KLHDC8B, PRDM6, LRRFIP2, PER3, CYP21A2, NLGN2, UBA52, TACC2, TRPC4, GALNT16, LDLRAD4,
GPSM1, RPLP0, CALHM2, ADGRL3, RRAD, PCDH11X, HAPLN3, SYNE2, CFL1, AR, EIF1, KCNQ4, PPP2R1A, BHLHE40, BMPR1A, USP53, TMEM14A, PPIC, GPM6B, SEC23A, TPM4, TMEM106C, ELAVL3, PRRX2, TLE1,
RPL7A, RIMKLB, EFHD1, PLCB4, JUNB, AKR7A3, MOSPD3, MYO9A, FAM13C, NXN, LRP10, COL4A6, OLFML1, SELENOH, IFI27L1, JPH2, RAB21, WBP1, TRPC3, LBR, ADCY2, HPSE2, FBXL22, ATP2B4, TBC1D1,
SLMAP, HSPG2, SEPTIN8, SLC38A2, NODAL, GSG1L2, PCDHGA12, RNF180, RPL30, ISYNA1, SACS, CSDC2, LIMS2, DOK6, PCSK5, RASL12, GNG12, MYG1, PLEKHA4, CD248, PKNOX2, ATP5F1E, BCORL1, CAND2, NT5DC3,
STON1-GTF2A1L, TPI1, RPL11, BBX, CEP126, CCND2, HSPB8, PCDHA7, SCARA3, SUMO2, GATM, EEF2, NEXMIF, RBM20, TBCB, ABCB9, FBLIM1, CNTN4, CLIC4, PCDHB15, HSPB7, UQCRB, DMPK, ADAMTS7, HCFC2,
FGFR1, TIMP3, NME2P1, GUCY1B1, PRKACB, NPY1R, GPX3, MPRIP, NBL1, COXFA4, NDN, PHYHIP, RTN1, PTP4A3, RGS16, ZFPM2, TLCD4, MYO18B, KIRREL1, FREM1, C1R, SPARCL1, RPL29, ERRFI1, NFASC,
SLC38A11, MPDZ, BHMT2, DENND2A, ID4, TMEM237, CALM3, HTR1F, MEF2C, GLIPR1, JAG1, SLC22A17, ARHGEF10L, PCDH18, PRDX2, MAP1A, DZIP1, MGP, MRPL51, RGS7BP, FMOD, PLEKHG2, THY1, HOXB6, OAZ1,
ATRNL1, DSEL, TRABD2B, ADAMTS15, POLR2M, AIRE, EFEMP2, RPS14, MAGEB2, ZNF618, TMEM74B, PPP1R3G, GRIP2, TRAPPC1, RABGAP1, ANO6, PITPNB, GRK5, TWF2, SRSF5, TIAM2, EPS8, GADD45B, NLGN1, PCDHA9,
NAXE, NHP2, RARB, MEF2D, COMMD7, PXDN, VSTM4, KLF9, SEMA5A, KCNC4, COL3A1, PLS3, NOTCH2, HECTD2, CYP2U1, FADS3, SUGCT, COL6A2, ANK1, GALNT17, BBS1, PCK1, CNN1, GABARAP, PAWR,
ITIH4, DPF3, SMOC2, THBS2, S1PR3, CHN1, PTMA, PCDHGA7, RNF152, GLI2, KLHL13, FHL5, CTNNAL1, ITGA9, FSTL1, FXYD6, CLCC1, HSPB2, TTLL11, ASPN, SEM1, SELENOM, CRTAP, RASGRP2, PKDCC,
PDZD4, TGFB3, COX6B1, CCN2, ADAMTSL5, PTGER3, PCDHA13, TPPP3, HOXA7, KCNB2, RGS11, ST6GAL2, JAK2, FGF14, GSN, KCNH2, PEG3, SOBP, INPP4B, CCN5, DDR2, PLD5, LTBP3, GFRA3, SGCE,
NCAM1, PFN1, HSD17B10, PTPRS, CFL2, MAP3K7CL, SOX5, CTNNA3, B3GNT9, SLC38A1
